Organism: Rattus norvegicus
Source: Rat Genome Database disease ontology annotations
Evidence codes: ISO sequence orthology

Genes annotated directly (1):
- Sptan1 (spectrin, alpha, non-erythrocytic 1): ISO from OMIM; ISO from ClinVar PMID:25741868

Disease: autosomal dominant distal hereditary motor neuronopathy 11
An autosomal dominant distal hereditary motor neuronopathy that is characterized by juvenile or young-adult onset of distal limb muscle weakness and atrophy mainly affecting the lower limbs, resulting in gait instability and walking difficulties and that has material basis in heterozygous mutation in the SPTAN1 gene on chromosome 9q34.
Identifier: DOID:0081400
Synonyms: DHMN11; distal hereditary motor neuronopathy 11; distal hereditary motor neuropathy type 11; HMND11
Parent terms: is a autosomal dominant distal hereditary motor neuronopathy
